GO term: defense response to fungus
Species: Danio rerio
Database: Gene Ontology annotations
Description: Reactions triggered in response to the presence of a fungus that act to protect the cell or organism.
Identifier: GO:0050832
Synonyms: defence response to fungi; defence response to fungus; defense response to fungi
Parent terms: is a defense response; is a response to fungus
Aspect: biological process
Evidence codes: IMP mutant phenotype; ISS sequence or structural similarity

Genes annotated directly (3):
- duox (dual oxidase): acts upstream of or within, IMP PMID:24098114
- jagn1a (jagunal vesicle mediated transporter 1a): involved in, ISS
- jagn1b (jagunal vesicle mediated transporter 1b): involved in, ISS
